Organism: Mus musculus
Source: miEAA, miRTarBase mature

microRNAs (2):
mmu-miR-709, mmu-miR-298-5p

microRNA set: Noc4l
